Organism: Sus scrofa
Source: Gene Ontology annotations
Aspect: cellular component
Evidence codes: IBA biological aspect of ancestor; IEA electronic annotation; ISS sequence or structural similarity

Genes annotated directly (2):
- TNP1 (transition protein 1): part of, IEA; ISS; IBA
- TNP2 (transition protein 2): part of, IEA; IBA; ISS

Genes annotated directly: part of, IEA; IBA (45):
A0A287A1S9, A0A287B5T7, A0A287BKF7, A0A4X1U928, A0A5G2R2P2, A0A5G2RG11, A0A8W4F948, A0A8W4FA99, A0A8W4FCQ5, A0A8W4FKF4, A0A8W4FM65, A0A8W4FQI9, F2Z5K9, H1-3, H2AB2, H2AC1, H2AC12, H2AC14, H2AC18, H2AC20, H2AC21, H2AC25, H2AC4, H2AC6, H2AC7,
H2AJ, H2AL1Q, H2AX, H2AZ1, H2AZ2, H2BC1, H2BC11, H2BC18, H2BC2, H2BC21, H2BC26, H2BC5, H2BC8, H2BK1, H3-3A, H3C14, LOC100155267, LOC100624295, MACROH2A1, MACROH2A2

Genes annotated directly: part of, IEA (37):
A0A287A7T3 A0A8W4FFW1 ACTB ACTL6A BRD8 CENPA DMAP1 EP400 EPC2 F2Z581 GLYR1 H1-0 H1-10 H1-6 H1-8 H2BL1 H3C4 HP1BP3 ING3 IRF4 KAT5 KAT6A KAT6B KDM1B MBTD1
MEAF6 MORF4L2 MPHOSPH8 MRGBP NEFH P62802 PRM1 SHPRH SLF1 SPHK2 VPS72 YEATS4

GO term: nucleosome
A complex comprised of DNA wound around a multisubunit core and associated proteins, which forms the primary packing unit of DNA into higher order structures.
Identifier: GO:0000786
Parent terms: is a protein-DNA complex; part of chromatin
Child terms with annotated genes: CENP-A containing nucleosome (2)
